EN1 (engrailed homeobox 1)
Homo sapiens, ChEA3 tissue library, breast

Content: genes co-expressed with the factor in samples of this tissue

Co-expressed genes (300):
AARD, S100A1, MEX3A, EXTL1, PRSS33, ZNF469, NRBP2, MFGE8, COL27A1, HAPLN3, TCF7L1, MDFI, BARX1, TBX19, ART3, ROPN1B, TTYH1, COL9A3, DDX11, EPHB3, MLXIP, TTLL4, SCUBE3, SAMD4B, KMT2B,
FBN3, FOXC1, OPLAH, BOP1, CDC42EP1, ROPN1, SFT2D2, MICAL3, NFIX, OBSCN, CBFA2T2, NFIB, TP53BP2, CALML5, ZSWIM4, ITPKB, PLEKHG4B, MUC5B, PLEKHG1, ARHGEF9, PRRC2C, QRICH2, SOX4, PHACTR4, CHI3L2,
CENPF, CIMAP1B, SOX10, MAST2, TARBP1, HORMAD1, WWP2, RUFY3, CHD7, CCDC14, SCRIB, MSLN, RGMA, ZMIZ2, CPSF1, FARP1, COL2A1, ATN1, TAFA3, FXYD6, HSF1, MROH1, RP11-368J22.2, TRABD, SORBS2,
SPDYE16, RP3-449O17.1, ACTL8, RP11-368P15.1, COL11A2, FZD9, CABIN1, EHMT2, WNT6, STAG3L3, DTNB, CYB5R2, TYMP, PI4KAP2, WNK2, ACAN, SEPTIN3, CTDP1, CDK18, ADCK5, DMRT3, TMEM63A, L3MBTL4, IQGAP3, VANGL2,
ZNF292, OR2A7, ETV6, TCF20, CHI3L1, SLC26A7, LMF2, SRRM1, ZC3H3, GPRIN2, LRRC14B, CCHCR1, GABRP, COL22A1, ZNF618, ARHGAP39, LA16C-60H5.7, RP11-402P6.13, DRD4, RP11-20P5.2, GLI4, CACTIN, DIRAS1, MTSS2, CAMK1D,
U51561.1, R3HDM4, PURA, COL9A2, ARHGAP33, AC093826.1, CRYAB, DUSP8P2, NPAP1P6, IZUMO1R, RP11-116B19.2, SHC1P1, RPSAP34, FRMD4A, IMP3P1, POM121L10P, AC068831.12, FGFR3P1, MTND2P17, RP5-998G20.1, CTD-2555K7.3, DPEP3, IL17B, AC093166.2, OR7A18P,
MRPS21P2, AC114814.2, HMGN1P2, RASD2, RB1CC1, GAPDHP45, RP11-345P4.11, OR2P1P, MAML2, TBX1, ACNATP, SPATA31F2P, RP11-548K12.7, MUC16, DMRTB1, PLA2G6, RP4-562J12.1, RRP7A, IFNA10, CICP7, AC138035.3, ACTL7B, DRD3, CLRN2, KRT8P19,
OR51S1, C10orf62, ZNF555, PEAK3, NUMBL, GNAT1, IFNLR1, C1orf198, MAP3K10, IL12RB2, NYX, RP11-6B19.3, PKD1, SPMAP1, PTP4A3, PLEKHB1, OR10H1, SEPTIN5, FOXP4, SLC4A9, C2CD4D, RP1-169K13.3, DAGLB, AC002523.1, LY6L,
TMEM17, RPSAP66, AC111200.7, ECM1P2, MARK2P17, KRT74, GYG1P1, TRMU, ANKRD36B, TAAR2, RP11-420L9.2, FGF6, CAPZA3, NBPF19, ANKRD11, OR4A4P, POLR2J3, POU5F1P6, LEMD1, CH507-236L23.5, OR4B1, UBBP3, PHOX2B, POLH, RP1-159M24.1,
NBPF14, TET1, DMC1, B4GALNT3, IGHV3-20, OR2L1P, RP11-963H1.1, RP11-551L14.8, LZTR1, UGT2A2, BGN, SLC25A36P1, RP11-959I15.1, RPL34P29, AC097523.1, GGTA2P, KRABD3, ADAMTSL1, TRIM47, BOC, SCX, VXN, ANKRD36, GABBR1, ACTG2,
NUS1P3, RP11-570J4.2, ZFTRAF1, BCL11A, SLC38A9, AC062016.2, MAPK15, AC104131.1, PLPP2, FATE1, TNK2, BMS1P8, EPC1, SMTN, SERTAD4, TMED11P, CRLF1, FCF1P7, RP11-351O2.2, LRFN4, TASOR2, FOXK1, LHFPL1, ZNF521, AC006130.4,
TAS1R2, SERPINA2, KRTAP4-5, PAPSS1, AQP2, SPDYE1, FAM157A, RECQL4, NR1H3, HAUS5, MIIP, DENND1C, OR4G4P, RP11-29B11.5, LGI3, ABCA13, SOX9, IL32, RP11-1212A22.4, RP11-548K12.6, HIGD1AP14, PDE7A, TM4SF1, CLPSL1, OR6J1
